IFITM3
Homo sapiens, miEAA, NPInter mature

microRNAs (13):
hsa-miR-1185-5p hsa-miR-1233-3p hsa-miR-1252-5p hsa-miR-1284 hsa-miR-29a-3p hsa-miR-29b-2-5p hsa-miR-29c-3p hsa-miR-3155a hsa-miR-3164 hsa-miR-320a-3p hsa-miR-320b hsa-miR-4325 hsa-miR-542-3p
